# negative regulation of exosomal secretion

Organism: Macaca mulatta
Source: Gene Ontology annotations
Aspect: biological process
Evidence codes: IEA electronic annotation

Any process that stops, prevents or reduces the frequency, rate or extent of exosomal secretion.

Genes annotated directly: involved in, IEA (4):
- VPS4B (vacuolar protein sorting 4 homolog B)
- RAB7A (RAB7A, member RAS oncogene family)
- ATP9A (ATPase phospholipid transporting 9A (putative))
- PRKN (parkin RBR E3 ubiquitin protein ligase)

Identifier: GO:1903542
Synonyms: down regulation of exosomal secretion; down regulation of exosomal secretory pathway; down regulation of extracellular vesicular exosome secretion; down regulation of secretion of exosome; down-regulation of exosomal secretion; down-regulation of exosomal secretory pathway
Parent terms: is a negative regulation of exocytosis; is a regulation of exosomal secretion
Regulates: negatively regulates exosomal secretion
